Phenotype: abnormal Descemet membrane morphology
Species: Mus musculus
Database: Mouse Genome Informatics, Mammalian Phenotype annotations of single-gene genotypes
Description: any structural anomaly in the transparent homogeneous acellular layer found between the substantia propria and the endothelial layer of the cornea, considered to be a highly developed basement membrane
Identifier: MP:0004284
Synonyms: abnormal Descemet's membrane; abnormal Duddell membrane; abnormal entocornea; abnormal hyaloid membrane; abnormal lamina elastica posterior; abnormal lamina limitans posterior corneae
Parent terms: is a abnormal cornea morphology
Child terms with annotated genes: absent Descemet membrane (3); abnormal Descemet membrane thickness (3)

Genes whose perturbation gives this phenotype (3):
- Col8a2 (collagen, type VIII, alpha 2): Col8a2<tm1Bjro>/Col8a2<tm1Bjro> PMID:16051690; Col8a2<tm1.1Asj>/Col8a2<tm1.1Asj> PMID:22002996; Col8a2<tm2.1Asj>/Col8a2<tm2.1Asj> PMID:23422828; 1 more
- Cpap (centrosome assembly and centriole elongation protein): Cpap<tm1a(EUCOMM)Wtsi>/Cpap<tm1a(EUCOMM)Wtsi> PMID:23166506
- Lmx1b (LIM homeobox transcription factor 1 beta): Lmx1b<Icst>/Lmx1b<+> PMID:24809698

Further genes annotated to more specific terms (5):
Adam17, Col8a1, Slc4a11, Tgfa, Tgfb2
